long-chain fatty acid import into cell
Homo sapiens, miEAA, miRPathDB GO Biological process mature

microRNAs (7):
- hsa-miR-126-3p
- hsa-miR-155-5p
- hsa-miR-184
- hsa-miR-3191-5p
- hsa-let-7b-5p
- hsa-miR-708-5p
- hsa-miR-145-5p
